Organism: Mus musculus
Source: miEAA, miRBase Seed family mature

microRNAs (1):
mmu-miR-1897-5p

microRNA set: UUUGGAU
